Organism: Caenorhabditis elegans
Source: WormEnrichr library GO Biological Process GeneRIF Predicted zscore
Set type: genes predicted for the term from their co-expression with genes already linked to it

Genes (200):
aat-5, abts-3, aex-3, apa-2, atgp-1, B0198.3, bam-2, bug-1, C03H5.6, C11E4.6, C24A8.6, C26D10.6, C29H12.6, C34F6.10, cab-1, camt-1, ccb-1, cdh-1, cdka-1, cest-19, cfi-1, cha-1, ckr-2, clip-1, cpna-5,
ctbp-1, daf-4, daf-5, dep-1, dgk-1, dgk-3, dgk-5, DH11.5, dlk-1, dmsr-8, dnbp-1, dop-5, dyc-1, dyn-1, egl-10, egl-19, egl-2, egl-30, egl-8, exc-5, exc-7, F10E7.9, F21D12.3, F26F12.3, F28C1.3,
F28E10.1, F32B5.7, F54E4.3, fmil-1, frm-3, frm-8, gar-2, gbb-1, gfrl-1, gid-2, glc-3, gpa-7, gpb-1, gpcp-1, grk-2, H10E21.5, H11E01.3, hda-4, hif-1, hlh-30, ida-1, ilcr-1, inx-1, jac-1, jip-1,
jnk-1, jph-1, K05F1.6, K09F5.6, kcc-2, kin-1, kin-2, kin-29, klc-2, klp-4, kvs-3, lad-2, lec-3, lev-10, lgc-39, lim-9, lin-14, lin-2, lin-59, M02E1.1, marc-5, max-1, mca-3, mfsd-6, mgl-2,
mig-39, miz-1, mpz-1, nca-2, ncs-2, ncx-4, ndrr-2, nep-11, nep-21, nhr-1, nhr-3, nhr-6, nhr-88, nkb-1, nlg-1, nlr-1, nrsn-1, nrx-1, olrn-1, par-1, pde-3, pde-4, pitp-1, pkc-1, plc-1,
plx-2, ptl-1, ptp-1, ptp-3, qui-1, R04E5.8, rab-3, rbc-1, rbf-1, rgs-6, rhgf-1, rig-3, rimb-1, rpm-1, rpy-1, sad-1, seb-3, sem-4, shn-1, sipa-1, slo-1, sma-9, soc-2, spv-1, syd-1,
syg-1, T12A7.2, T23F2.2, T28D6.4, T28D6.5, tax-6, tmc-1, toe-4, tom-1, tpa-1, trk-1, trp-2, tub-2, twk-2, unc-1, unc-10, unc-103, unc-104, unc-11, unc-13, unc-14, unc-16, unc-18, unc-2, unc-33,
unc-36, unc-41, unc-43, unc-44, unc-49, unc-51, unc-53, unc-64, unc-7, unc-70, unc-73, unc-79, unc-80, unc-9, vhp-1, W03G11.4, xbx-5, Y43F8C.3, Y54G2A.26, Y64G10A.7, zag-1, zfh-2, zfp-1, ZK287.1, zoo-1

Gene list: Rab protein signal transduction (GO:0032482)
